Compound: PHENOLPHTHALEIN
Species: Homo sapiens
Database: DGIdb

Targets (8):
- CYP3A4 (cytochrome P450 family 3 subfamily A member 4): DTC
- ESR1 (estrogen receptor 1): DTC
- GPR55 (G protein-coupled receptor 55): DTC
- KCNH2 (potassium voltage-gated channel subfamily H member 2): DTC
- NR1H4 (nuclear receptor subfamily 1 group H member 4): DTC
- NR3C1 (nuclear receptor subfamily 3 group C member 1): DTC
- PPARG (peroxisome proliferator activated receptor gamma): DTC
- RORC (RAR related orphan receptor C): DTC
